Lung Injury
Mus musculus, Rat Genome Database disease ontology annotations

Damage to any compartment of the lung caused by physical, chemical, or biological agents which characteristically elicit inflammatory reaction. These inflammatory reactions can either be acute and dominated by NEUTROPHILS, or chronic and dominated by LYMPHOCYTES and MACROPHAGES.

Identifier: DOID:9000310
Synonyms: Lung Injuries; Pulmonary Injuries; pulmonary injury
Parent terms: is a lung disease; is a Thoracic Injuries
Child terms with annotated genes: pneumoconiosis (108); meconium aspiration syndrome (6); Ventilator-Induced Lung Injury (59); Lung Damage, Immunodeficiency and Chromosome Breakage Syndrome (1); Hyperoxic Lung Injury (12); Acute Lung Injury (176); Lung Reperfusion Injury (29); Pulmonary Contusion (2)
Evidence codes: EXP inferred from experiment; HEP high-throughput expression pattern; IEP expression pattern; IMP mutant phenotype; ISO sequence orthology

Genes annotated directly (64):
- Ace (angiotensin I converting enzyme): ISO from CTD PMID:16001071
- Ace2 (angiotensin converting enzyme 2): ISO from CTD PMID:16001071
- Ager (advanced glycosylation end product-specific receptor): ISO PMID:22093994
- Ahr (aryl-hydrocarbon receptor): ISO from CTD PMID:25831079
- Akt1 (Akt serine/threonine kinase 1): ISO PMID:26203915
- Alb (albumin): ISO from CTD PMID:30953400
- Bax (BCL2-associated X protein): disease progression, ISO PMID:17786556
- Bcl2 (B cell leukemia/lymphoma 2): disease progression, ISO PMID:17786556
- Bid (BH3 interacting domain death agonist): disease progression, ISO PMID:17786556
- Ccl2 (C-C motif chemokine ligand 2): ISO from CTD PMID:19762220
- Ccl3 (C-C motif chemokine ligand 3): ISO from CTD PMID:19762220
- Ccl4 (C-C motif chemokine ligand 4): ISO from CTD PMID:19762220
- Ccl5 (C-C motif chemokine ligand 5): ISO from CTD PMID:39746565
- Cd14 (CD14 antigen): ISO PMID:22081818
- Csf3 (colony stimulating factor 3 (granulocyte)): ISO PMID:14585735
- Cxcr2 (C-X-C motif chemokine receptor 2): ISO PMID:15347560
- Cxcr3 (C-X-C motif chemokine receptor 3): IMP PMID:17086735
- Cyp1a1 (cytochrome P450, family 1, subfamily a, polypeptide 1): ISO from CTD PMID:24893714
- Cyp1a2 (cytochrome P450, family 1, subfamily a, polypeptide 2): ISO from CTD PMID:25703676
- Elf3 (E74-like factor 3): ISO from CTD PMID:21709667
- Esr2 (estrogen receptor 2 (beta)): ISO PMID:20195535
- Fas (Fas cell surface death receptor): disease progression, ISO PMID:17786556
- Fasl (Fas ligand): disease progression, ISO PMID:17786556
- Fgf7 (fibroblast growth factor 7): ISO from CTD PMID:18385170
- Fis1 (fission, mitochondrial 1): ISO PMID:25560372
- Foxp3 (forkhead box P3): ISO from CTD PMID:28630656
- Gsr (glutathione reductase): treatment, ISO PMID:24479952
- Hmox1 (heme oxygenase 1): ISO from CTD PMID:17365036
- Icam1 (intercellular adhesion molecule 1): treatment, IMP PMID:24891762
- Igf2 (insulin-like growth factor 2): ISO PMID:9160836
- Il17a (interleukin 17A): IEP PMID:21858022
- Il17f (interleukin 17F): IEP PMID:21858022
- Il1b (interleukin 1 beta): IEP PMID:21858022
- Il23a (interleukin 23, alpha subunit p19): IEP PMID:21858022
- Il6 (interleukin 6): ISO from CTD PMID:19762220
- Itgam (integrin alpha M): treatment, ISO PMID:8102031
- Lbp (lipopolysaccharide binding protein): severity, ISO PMID:19718443
- Ltf (lactotransferrin): ISO PMID:16905637
- Mkln1 (muskelin 1, intracellular mediator containing kelch motifs): ISO from CTD PMID:38460002
- Mme (membrane metallo endopeptidase): ISO from CTD PMID:21114838
- Mt2 (metallothionein 2): EXP from CTD PMID:18528683; IEP PMID:17215068
- Mtor (mechanistic target of rapamycin kinase): ISO PMID:22483544
- Mul1 (mitochondrial ubiquitin ligase activator of NFKB 1): ISO PMID:26203915
- Mx1 (MX dynamin-like GTPase 1): HEP PMID:31921151
- Nfkbia (nuclear factor of kappa light polypeptide gene enhancer in B cells inhibitor, alpha): ISO PMID:19321049
- Ngf (nerve growth factor): IEP PMID:20075049; ISO from CTD PMID:20075049
- Ngfr (nerve growth factor receptor (TNFR superfamily, member 16)): IMP PMID:17673270
- Nos3 (nitric oxide synthase 3, endothelial cell): ISO PMID:26203915
- Nqo1 (NAD(P)H dehydrogenase, quinone 1): ISO PMID:27888691
- Ntrk1 (neurotrophic tyrosine kinase, receptor, type 1): ISO from CTD PMID:20075049
- Parp1 (poly (ADP-ribose) polymerase family, member 1): ISO from CTD PMID:16127429
- Pdgfd (platelet-derived growth factor, D polypeptide): ISO from CTD PMID:25280005
- Pecam1 (platelet/endothelial cell adhesion molecule 1): IEP PMID:22806890
- Plau (plasminogen activator, urokinase): ISO PMID:19099788
- Plaur (plasminogen activator, urokinase receptor): IMP PMID:19435793
- Por (cytochrome p450 oxidoreductase): ISO from CTD PMID:33033841
- Sirt1 (sirtuin 1): ISO from CTD PMID:24633890
- Slc11a2 (solute carrier family 11 (proton-coupled divalent metal ion transporters), member 2): IMP PMID:20336479
- Tacr1 (tachykinin receptor 1): IMP PMID:17565047
- Tgfa (transforming growth factor alpha): ISO from CTD PMID:11919079
- Tlr4 (toll-like receptor 4): ISO from CTD PMID:22300504
- Tnc (tenascin C): ISO from CTD PMID:18978301
- Tnf (tumor necrosis factor): ISO from CTD PMID:2518282 | ameliorates, ISO PMID:17786556
- Tnfrsf1a (tumor necrosis factor receptor superfamily, member 1a): ISO from CTD PMID:10781441

Further genes annotated to more specific terms (270):
Acan Ackr1 Acvr1 Adar Adipoq Adra2a Aff4 Agt Agtr2 Akap12 Alg11 Alox15 Aoc2 Apoa1 Aqp5 Arg1 Arhgap22 Arpc2 Asah1 Ascl1 Atf2 Atf6 Atp1a2 Atp1a4 Atr
Axin2 Btnl2 C3 Ca1 Ca3 Casp12 Casp3 Casp8 Casp9 Cat Cav1 Ccbe1 Ccdc180 Ccl7 Ccr1 Ccr5 Cd209a Cd28 Cd36 Cdh23 Cfd Chi3l1 Chia1 Chit1 Clca1
Col1a1 Col3a1 Cpm Crebbp Crlf2 Csf2 Ctla4 Ctss Cxcl1 Cxcl15 Cxcl2 Cxcl5 Cyp2b10 Cyp2e1 Cysltr1 Dag1 Ddit3 Edn1 Egfr Egr1 Elane Eln Enoph1 Epas1 Ephb4
Ephx1 Ephx2 Erbb2 Ern1 F2 F2rl1 F3 Fadd Fbxl9 Fcgr1 Fcgr2b Fcgr3 Fcho1 Fga Fgf2 Flacc1 Flt1 Fos Foxa1 Fto Gadd45a Gc Gclm Gja1 Glcci1
Got1 Gpnmb Gstm1 Gstp1 Gstt1 Gzmb H19 H2-Ab1 H2-Eb1 H3f4 Hif1a Hmgb1 Hmgcr Hnrnpa3 Hnrnpc Hs3st6 Hspa12b Hspa1b Hspa1l Hspa5 Ido1 Ifng Ift88 Il10 Il12b
Il13 Il17c Il18 Il1a Il1r1 Il1rl1 Il1rn Il2 Il22 Il22b Il27ra Il2ra Il4 Il4i1 Ins2 Irak3 Irak4 Itgb2 Jak3 Jun Kdr Kif3a Kras Lox Lpcat1
Ltb4r2 Ly96 Map3k5 Marco Mbl2 Mdm4 Mfn1 Mfn2 Mif Mill1 Mir155 Mir21a Mir223 Mir330 Mir483 Mir96 Mir99b Mmp13 Mmp2 Mmp7 Mmp9 Moxd1 Mpo mt-Co2 Mt1
Muc1 Myc Myd88 Mylk Neat1 Nfe2l2 Nlrp3 Nod2 Nos2 Npm1 Nppa Nqo2 Nsmce3 Nup35 Opa1 Ovgp1 P2ry12 Pak1 Pawr Pdgfb Pdzrn4 Pfkfb3 Pgf Pik3cg Pla2g2a
Pogz Postn Pparg Prdm1 Prdx1 Prdx2 Prkaa1 Prkcb Proc Procr Prxl2b Psmb9 Ptch1 Pten Ptgdr2 Ptgs2 Ptprz1 Rbm26 Retnla Rtel1 Scd3 Scgb1a1 Scnn1a Scnn1b Scnn1g
Sele Selp Serpinc1 Serpine1 Serping1 Sftpa1 Sftpb Sftpd Shh Sirt2 Slpi Sparc Spns1 Spp1 Sting1 Tac1 Tap1 Tap2 Tert Tff1 Tff2 Tgfb1 Thbd Ticam1 Timp2
Tlr2 Tmprss3 Tnfaip6 Tnfrsf1b Tns1 Tpm4 Trem1 Trp53 Trpa1 Trpv1 Tslp Txn1 Usp18 Vcam1 Vdr Vegfa Vip Xdh Zc3h12a Zfp36
